Kinase: CAMK2A (calcium/calmodulin dependent protein kinase II alpha)
Species: Homo sapiens
Database: KEA3, PhosD.All library
Content: substrates predicted by PhosD

Predicted substrates (856):
ABL1, ABL2, ABLIM1, ACTN1, ACTN2, ACTN4, ACVR1B, ACVRL1, ADAR, ADGRA2, ADGRA3, ADRA1A, ADRA1B, ADRA2A, ADRB2, AFAP1, AFDN, AHNAK, AIP, AKT1, AKT2, AKT3, ALCAM, AMFR, ANAPC2,
ANKS1A, ANKS1B, ANTXR2, APBA1, APBA3, APBB1, APBB2, APBB3, APPL1, AR, ARHGAP24, ARHGAP32, ARHGEF1, ARHGEF12, ARHGEF5, ARHGEF6, ARHGEF7, ARRB1, ARRB2, ASAP1, ATF1, ATF2, ATF3, ATF4, ATF6,
ATF6B, ATP1A1, ATP2A2, ATP2B2, ATP2B4, ATR, AURKA, AURKB, AXL, BAIAP2, BARX2, BAZ1A, BCR, BIRC2, BIRC3, BLK, BMX, BPTF, BRCA1, BRD1, BSG, BTK, BUB1B, CACNA1C, CAMK1,
CAMK2A, CAMK2B, CAMK2D, CAMK2G, CAMK4, CAMKK2, CAMTA2, CAPN1, CAPN11, CARD11, CASK, CASR, CBL, CBLB, CBLC, CBS, CD2AP, CD4, CD44, CD47, CDC16, CDC27, CDC5L, CDK1, CDK10,
CDK18, CDK2, CDK20, CDK4, CDK5, CDK6, CDK8, CDK9, CEACAM1, CEBPA, CEBPB, CEBPD, CEBPG, CENPB, CERT1, CHD3, CHD5, CHEK2, CHN1, CHUK, CLCN2, CLCN3, CLTC, CLTCL1, CMIP,
CMTR1, CNKSR2, CNTN2, COL14A1, COL4A5, COP1, COPB2, COPE, CREB1, CREB3L3, CRELD2, CRIP2, CRK, CRKL, CRX, CSF2RB, CSK, CSNK1A1, CSNK1D, CSNK2A1, CSRP1, CTTN, CUL1, CUL3, CUL5,
CYTH1, CYTH2, DAB1, DAB2, DAG1, DDIT3, DDX1, DGKA, DLG1, DLG2, DLG3, DLG4, DNAAF4, DNAJC7, DNM2, DNM3, DOCK4, DOCK9, DOK1, DOK2, DOK4, DOK5, DOK6, DRD2, DRD4,
DVL1, DYRK1A, DYRK1B, E2F1, E2F4, ECT2, EEA1, EEF1G, EGFR, EIF2AK2, EIF3A, EIF3C, EIF3L, ELK1, ELK4, EPB41, EPB41L5, EPHA2, EPHB2, EPM2A, EPS15, EPS8, ERBB2, ERBB3, ERBB4,
ERBIN, ERG, ESR1, ESR2, ESRRA, ETS1, ETS2, EXOC8, EZH2, EZR, F3, FASN, FBLIM1, FER, FES, FGR, FHL1, FHL2, FHL3, FKBP4, FKBP5, FKBP8, FLI1, FLNA, FLNB,
FLT4, FN1, FOS, FOXC1, FOXD4L6, FOXG1, FOXH1, FOXO1, FOXO3, FOXP1, FRK, FURIN, FYN, GAB1, GABPA, GATA1, GATA2, GATA3, GATA4, GATAD2B, GHR, GLO1, GOPC, GPR37, GRAP2,
GRB10, GRB14, GRB2, GRB7, GRIA1, GRIA4, GRIK1, GRIK2, GRIK3, GRIN1, GRIN2A, GRIN2B, GRIN3A, GRIN3B, GRK2, GRK3, GRM4, GRM5, GRM7, GRM8, GSK3A, GSK3B, GTF2F1, GULP1, H1-1,
H1-2, H1-5, HCFC1, HCK, HDAC1, HDAC10, HDAC2, HDAC3, HDAC4, HDAC5, HDAC6, HDAC7, HDAC9, HGS, HIPK2, HLA-A, HNF1A, HNF4A, HOMER1, HOMER3, HOPX, HOXA13, HOXA2, HOXA9, HOXC10,
HOXC11, HRG, HRNR, HSF1, HSF2, HSF4, HTRA2, ICAM1, IGF1R, IGFBP3, IGSF8, IKBKB, IKBKE, IL16, IL1RAP, IL6ST, ILK, IMPDH2, ING2, ING3, ING5, INPPL1, INSR, IQGAP1, IQGAP3,
IRAK1, IRAK2, IRF1, IRF3, IRF5, IRF7, IRS1, IRS2, IRS4, ITCH, ITGA1, ITGA10, ITGA2, ITGB1, ITGB1BP1, ITGB2, ITGB3, ITGB4, ITGB5, ITGB6, ITGB7, ITIH2, ITK, ITPR1, ITSN2,
JAK1, JAK2, JDP2, JUN, JUND, KCNA1, KCNA2, KCNA3, KCNA4, KCNA5, KCNC1, KCND2, KCNF1, KCNH2, KCNJ10, KCNJ12, KCNJ2, KCNJ4, KCNJ8, KCNQ4, KDM1A, KDM5B, KDM6A, KDM6B, KIF13B,
KIF1B, LCK, LCP2, LGR4, LHX9, LIMS1, LIN7A, LIN7B, LIN7C, LINGO1, LRIG1, LRP1, LRP2, LRP8, LRPPRC, LRRK1, LRRK2, LRSAM1, LTN1, LYN, MACF1, MAFF, MAFG, MAGI3, MALT1,
MAP2K1, MAP2K2, MAP2K3, MAP2K4, MAP3K1, MAP3K11, MAP3K12, MAP3K13, MAP3K14, MAP3K2, MAP3K3, MAP3K5, MAP3K7, MAP4K1, MAP4K4, MAPK1, MAPK12, MAPK14, MAPK3, MAPK6, MAPK7, MAPK8, MAPK8IP1, MAPK8IP2, MAPK9,
MAPKAPK2, MAPKAPK5, MARCHF2, MARK3, MAST1, MATK, MCF2, MCF2L, MCRS1, MDC1, MDM4, MEF2A, MEF2C, MEF2D, MEIS1, MEOX2, MET, MIB2, MICAL1, MKNK1, MNMIP1, MOS, MPP1, MPZ, MSN,
MST1R, MTA1, MTA2, MTMR4, MTNR1A, MTOR, MYB, MYBL2, MYL6, MYO18A, MYO7A, MYOT, NCAM1, NCF4, NCK1, NCK2, NCOR1, NCOR2, NEDD4L, NEDD9, NEFL, NEFM, NET1, NF2, NFATC1,
NFATC2, NFE2L2, NFKB1, NFKB2, NHERF1, NHERF2, NHLRC1, NKD2, NKX2-3, NKX2-5, NKX3-1, NLK, NOMO2, NOS1, NOS1AP, NOS2, NOS3, NOSIP, NOX5, NPHP1, NR0B2, NR1D1, NR1H2, NR1H4, NR1I2,
NR2E1, NR2F6, NR3C1, NR3C2, NR4A1, NR4A2, NR5A2, NRG1, NSD2, NTRK2, NUAK1, NUAK2, NUMB, NUMBL, OGT, OPRM1, OSBP2, OSMR, OXSR1, P4HB, PA2G4, PAK1, PAK2, PARD3, PARD3B,
PARD6A, PAX5, PAX6, PBK, PCGF2, PDGFRA, PDGFRB, PDIA3, PDIA6, PDLIM1, PDPK1, PDZK1, PGR, PHF14, PHKG2, PHLDB2, PIAS3, PIAS4, PICK1, PIK3C2A, PIK3C2B, PIK3CA, PIK3CB, PIK3R1, PIK3R2,
PIM1, PJA2, PKD1, PKN1, PKN2, PLA2G4A, PLCB1, PLCG1, PLCG2, PLCH1, PLD1, PLD2, PLEC, PLEKHF2, PLEKHJ1, PLK1, PLXNB1, PML, PMM1, PNPLA2, POU1F1, POU2F1, POU5F1, PPARA, PPARD,
PPARG, PPID, PPP1R13B, PPP1R9B, PPP2R3A, PPP5C, PRDX1, PRDX3, PRDX4, PRDX5, PRDX6, PREX2, PRKAA1, PRKACA, PRKACB, PRKACG, PRKAG1, PRKAR1A, PRKAR1B, PRKAR2A, PRKCA, PRKCB, PRKCD, PRKCE, PRKCG,
PRKCQ, PRKCZ, PRKD1, PRKD2, PRKD3, PRKDC, PRKG1, PRKG2, PRKX, PRPF19, PRPF39, PRPH, PRRX1, PSG9, PSMD11, PSMD3, PSMD4, PSMD6, PTGES2, PTK2, PTK2B, PTK6, PTPN3, PTPN4, PTPRB,
PTPRF, PTPRG, PTPRJ, PTPRK, PTPRO, PTPRS, PTPRZ1, PXN, RABGAP1, RAF1, RANBP1, RANBP10, RANBP2, RANBP3, RANBP9, RAPH1, RARA, RARB, RARG, RASA1, RASGRP3, RBBP6, RBM10, RBPJ, RCHY1,
RCN2, REL, RELA, REPS1, RERE, RET, RGS12, RGS3, RIMS1, RIOK1, RIOK2, RIPK1, RIPK2, RIPK3, RNF111, RNF115, RNF123, RNF126, RNF2, RNF213, ROBO2, ROCK1, ROR1, RORA, ROS1,
RPA2, RPS6KA1, RPS6KA3, RPS6KA5, RPS6KC1, RSF1, RUSC2, RXRA, RXRB, RXRG, RYK, RYR1, RYR3, S100A1, S100A2, S100A4, S100A6, S100A7, S100A9, S100P, SCN4A, SCN5A, SCYL3, SEL1L, SELE,
SEMA4C, SGK1, SH2B1, SH2B2, SH2B3, SH2D5, SH3BGRL, SH3BGRL3, SH3BP2, SH3GL1, SH3GL2, SH3GL3, SH3KBP1, SH3YL1, SHC1, SHC2, SHC3, SHC4, SIGLEC10, SIK1, SIK2, SLA, SLA2, SMAD1, SMAD2,
SMAD3, SMAD4, SMAD5, SMAD6, SMAD7, SMAD9, SMARCA5, SMARCC1, SMARCC2, SMURF1, SMURF2, SNIP1, SNTA1, SNX9, SORBS1, SORBS2, SOS1, SOS2, SPARCL1, SPI1, SPTAN1, SPTB, SPTBN1, SRC, SRF,
SRI, SRP72, SRPK1, ST13, STAM2, STAP2, STAT1, STAT2, STAT3, STAT5A, STAT5B, STAT6, STIP1, STK11, STK26, STUB1, SYK, SYNGAP1, SYNJ2BP, SYNPO2, SYT1, SYVN1, TAF3, TAGLN, TAGLN2,
TANC1, TAOK2, TBC1D1, TBK1, TEC, TERF1, TFCP2, TGFBR1, TGFBR2, TGIF1, TGM2, THRA, THRB, TIAM1, TIMM50, TJP1, TLN1, TNC, TNIK, TNK2, TNS2, TNS3, TNS4, TP63, TP73,
TRAF2, TRAF6, TRIB1, TRIM13, TRIM16, TRIM24, TRIM28, TRIM33, TRIM41, TRIM55, TRIM62, TRIM63, TRIM68, TRIM8, TRIO, TRIOBP, TRPC3, TRPM7, TTC27, TTC3, TTC5, TTN, TXK, TXN, TXN2,
UBASH3A, UBASH3B, UNC45B, UNKL, USP45, USP49, UTRN, VAV1, VAV2, VAV3, VCAM1, VCAN, VDR, VIM, VRK1, WAS, WASL, WNK1, WWP1, WWP2, XBP1, XIAP, XRCC5, YES1, ZAP70,
ZEB1, ZEB2, ZFYVE9, ZHX1, ZMYND11, ZYX
